Organism: Homo sapiens
Source: miEAA, NPInter precursor

microRNAs (5):
hsa-mir-122, hsa-mir-6838, hsa-mir-107, hsa-mir-421, hsa-mir-206

microRNA set: ATP6V1H
